Gene set: PMC6547541-13059 2019 1713 MOESM2 ESM.xlsx-PageRank UP-Unnamed 39
Species: Homo sapiens
Database: Enrichr library Rummagene signatures
Study: PMC6547541
Set type: gene sets mined from supplementary tables of open-access papers
Resource: https://rummagene.com/

Labelled up (27):
INS MAP2K5 MAPRE3 PAX6 PF4 PF4V1 PFDN5 PIK3R2 POU2F3 PPP1CA PRKACA PRKD1 PRR16 PSMB5 PSME1 PTGIS SLIT3 SNAI2 SSBP3 TAF9 TCF21 TCF7 TLR4 TRIM6 TXK
USP2 YBX1
